Neutrophil-specific granule deficiency
Homo sapiens, Enrichr library Rare Diseases AutoRIF Gene Lists

Set type: genes associated with a disease
Resource: https://amp.pharm.mssm.edu/geneshot/

Genes (35):
- AKNA (AT-hook transcription factor)
- APOC2 (apolipoprotein C2)
- APOE (apolipoprotein E)
- BPI (bactericidal permeability increasing protein)
- CA2 (carbonic anhydrase 2)
- CD14 (CD14 molecule)
- CD63 (CD63 molecule)
- CDK5 (cyclin dependent kinase 5)
- CEACAM8 (CEA cell adhesion molecule 8)
- CEBPE (CCAAT enhancer binding protein epsilon)
- COIL (coilin)
- CR1 (complement C3b/C4b receptor 1 (Knops blood group))
- CSF3R (colony stimulating factor 3 receptor)
- CUX1 (cut like homeobox 1)
- EBP (EBP cholestenol delta-isomerase)
- ELANE (elastase, neutrophil expressed)
- EPO (erythropoietin)
- G6PD (glucose-6-phosphate dehydrogenase)
- GATA1 (GATA binding protein 1)
- GFI1 (growth factor independent 1 transcriptional repressor)
- GPI (glucose-6-phosphate isomerase)
- GSDMD (gasdermin D)
- HLX (H2.0 like homeobox)
- IFNG (interferon gamma)
- LCN2 (lipocalin 2)
- MAK (male germ cell associated kinase)
- MAP3K1 (mitogen-activated protein kinase kinase kinase 1)
- MIP (major intrinsic protein of lens fiber)
- MSC (musculin)
- MYB (MYB proto-oncogene, transcription factor)
- PRG2 (proteoglycan 2, pro eosinophil major basic protein)
- RAC2 (Rac family small GTPase 2)
- S100A8 (S100 calcium binding protein A8)
- SMARCD1 (SWI/SNF related BAF chromatin remodeling complex subunit D1)
- SMARCD2 (SWI/SNF related BAF chromatin remodeling complex subunit D2)
